# neuron differentiation

Organism: Mus musculus
Source: miEAA, miRPathDB GO Biological process mature

microRNAs (5):
- mmu-miR-27a-5p
- mmu-miR-1949
- mmu-miR-135a-5p
- mmu-miR-135b-5p
- mmu-miR-3058-5p
